Organism: Mus musculus
Source: miEAA, GO Annotations indirect mature

microRNAs (137):
- mmu-miR-541-5p
- mmu-miR-3110-5p
- mmu-miR-10a-5p
- mmu-miR-741-3p
- mmu-miR-5135
- mmu-miR-1187
- mmu-miR-1199-5p
- mmu-miR-466d-5p
- mmu-miR-466n-3p
- mmu-miR-202-3p
- mmu-miR-3470a
- mmu-miR-876-5p
- mmu-miR-146b-5p
- mmu-miR-466j
- mmu-miR-669f-3p
- mmu-miR-98-5p
- mmu-miR-1195
- mmu-miR-129-5p
- mmu-miR-466o-3p
- mmu-miR-152-3p
- mmu-miR-1960
- mmu-miR-717
- mmu-miR-669m-5p
- mmu-miR-3104-5p
- mmu-miR-128-3p
- mmu-miR-466l-5p
- mmu-miR-3100-5p
- mmu-miR-350-3p
- mmu-miR-363-5p
- mmu-miR-125a-5p
- mmu-miR-3089-5p
- mmu-miR-3097-3p
- mmu-miR-467f
- mmu-miR-3102-3p
- mmu-miR-466f-3p
- mmu-miR-1943-5p
- mmu-miR-3082-3p
- mmu-miR-486b-5p
- mmu-miR-706
- mmu-miR-491-5p
- mmu-miR-362-3p
- mmu-miR-665-3p
- mmu-miR-186-5p
- mmu-miR-466a-3p
- mmu-miR-669n
- mmu-miR-339-5p
- mmu-miR-148a-3p
- mmu-miR-344e-3p
- mmu-miR-136-5p
- mmu-miR-351-5p
- mmu-miR-758-3p
- mmu-miR-466a-5p
- mmu-miR-148b-3p
- mmu-miR-29a-3p
- mmu-miR-875-5p
- mmu-miR-5125
- mmu-miR-466n-5p
- mmu-miR-466h-5p
- mmu-miR-185-5p
- mmu-miR-3082-5p
- mmu-miR-1198-5p
- mmu-miR-10b-5p
- mmu-miR-344d-3p
- mmu-miR-130a-3p
- mmu-let-7f-5p
- mmu-miR-692
- mmu-miR-466d-3p
- mmu-miR-697
- mmu-miR-450b-5p
- mmu-miR-709
- mmu-miR-340-5p
- mmu-miR-1b-5p
- mmu-miR-467g
- mmu-miR-1903
- mmu-miR-466e-3p
- mmu-miR-466m-3p
- mmu-miR-452-3p
- mmu-miR-3473c
- mmu-miR-759
- mmu-let-7e-5p
- mmu-miR-1931
- mmu-miR-5129-5p
- mmu-miR-26a-5p
- mmu-miR-125b-5p
- mmu-miR-882
- mmu-miR-23a-3p
- mmu-miR-342-3p
- mmu-miR-328-3p
- mmu-miR-299a-3p
- mmu-miR-331-3p
- mmu-miR-130b-3p
- mmu-miR-486a-5p
- mmu-miR-19b-3p
- mmu-miR-1953
- mmu-miR-883b-3p
- mmu-miR-804
- mmu-miR-592-5p
- mmu-let-7d-5p
- mmu-miR-3473a
- mmu-miR-883b-5p
- mmu-miR-695
- mmu-let-7c-5p
- mmu-miR-124-3p
- mmu-miR-466k
- mmu-miR-24-3p
- mmu-miR-34b-5p
- mmu-miR-301a-3p
- mmu-miR-1961
- mmu-miR-146a-5p
- mmu-miR-3065-5p
- mmu-let-7g-5p
- mmu-miR-466i-5p
- mmu-miR-410-3p
- mmu-miR-466e-5p
- mmu-miR-369-5p
- mmu-miR-3087-3p
- mmu-miR-883a-3p
- mmu-miR-3964
- mmu-miR-511-3p
- mmu-miR-329-3p
- mmu-miR-450b-3p
- mmu-miR-3474
- mmu-let-7a-5p
- mmu-let-7b-5p
- mmu-miR-873a-5p
- mmu-miR-3470b
- mmu-miR-297b-3p
- mmu-miR-466p-5p
- mmu-miR-466m-5p
- mmu-miR-466i-3p
- mmu-miR-1a-3p
- mmu-miR-682
- mmu-miR-669m-3p
- mmu-miR-377-3p
- mmu-miR-374c-5p
- mmu-miR-139-5p
- mmu-let-7i-5p

microRNA set: cellular response to interferon-beta (GO:0035458)
